Gene set: presynaptic active zone assembly (GO:1904071)
Species: Drosophila melanogaster
Database: FlyEnrichr library GO Biological Process GeneRIF
Set type: genes linked to the term through PubMed papers that mention both

Genes (10):
- Ten-m (Tenascin major)
- Srpk79D (Serine-arginine protein kinase at 79D)
- l(2)gl (lethal (2) giant larvae)
- Rab3 (Rab3)
- RhoGAP100F (Rho GTPase activating protein at 100F)
- Liprin-alpha (Liprin-alpha)
- Ten-a (Tenascin accessory)
- tws (twins)
- Nrx-1 (Neurexin 1)
- Rab2 (Rab2)
